split hand-foot malformation 6
Xenopus laevis, Alliance of Genome Resources disease annotations

A split-hand/foot malformation that has material basis in homozygous mutation in the WNT10B gene on chromosome 12q13.

Identifier: DOID:0090026
Synonyms: Ectrodactyly, Autosomal Recessive; SHFM6
Parent terms: is a autosomal recessive disease; is a split hand-foot malformation
Evidence codes: IEA electronic annotation

Associated genes (2):
- wnt10b.L (Wnt family member 10B L homeolog): implicated via orthology, IEA based on WNT10B (Hsa)
- wnt10b.S (Wnt family member 10B S homeolog): implicated via orthology, IEA based on WNT10B (Hsa)
